# restrictive dermopathy 1

Organism: Saccharomyces cerevisiae S288C
Source: Alliance of Genome Resources disease annotations
Evidence codes: IEA electronic annotation

A restrictive dermopathy that has material basis in homozygous or compound heterozygous mutation in the ZMPSTE24 gene on chromosome 1p34.

Associated genes (1):
- STE24 (zinc metalloprotease): implicated via orthology, IEA based on ZMPSTE24 (Hsa)

Identifier: DOID:0070369
Synonyms: lethal restrictive dermopathy 1; RSDM1
Parent terms: is a autosomal recessive disease; is a restrictive dermopathy
